Kinase: MAPK15 (mitogen-activated protein kinase 15)
Species: Homo sapiens
Database: KEA3, PIPs library
Content: binding partners predicted by PIPs

Interacting proteins (15):
ACTG1, DUSP1, DUSP16, DUSP3, DUSP6, EFNB3, GTF2B, JUN, JUNB, LIMK1, PTEN, SSH1, SSH2, WAS, WIPF1
